Organism: Homo sapiens
Source: Rat Genome Database disease ontology annotations
Evidence codes: EXP inferred from experiment; IAGP association of genotype and phenotype

Genes annotated directly (2):
- FOXA2 (forkhead box A2): IAGP from ClinVar PMID:25741868
- LHX3 (LIM homeobox 3): EXP from CTD; IAGP from ClinVar; IAGP from OMIM; 7 more

Disease: combined pituitary hormone deficiency 3
A combined pituitary hormone deficiency that has material basis in homozygous mutation in the LHX3 gene on chromosome 9q34.
Identifier: DOID:0061021
Synonyms: COMBINED PITUITARY HORMONE DEFICIENCY TYPE 3; combined pituitary hormone deficiency with rigid cervical spine; CPHD3; NON-ACQUIRED COMBINED PITUITARY HORMONE DEFICIENCY; Non-acquired combined pituitary hormone deficiency-deafness-rigid cervical spine syndrome; NON-ACQUIRED COMBINED PITUITARY HORMONE DEFICIENCY WITH SPINE ABNORMALITIES
Parent terms: is a autosomal recessive disease; is a sensorineural hearing loss; is a combined pituitary hormone deficiency
